Organism: Homo sapiens
Source: Rat Genome Database disease ontology annotations
Evidence codes: IEP expression pattern

Genes annotated directly (1):
- IER2 (immediate early response 2): IEP PMID:34702297

Disease: childhood acute myeloid leukemia
A childhood acute myeloid leukemia that is characterized by the rapid growth of abnormal white blood cells that accumulate in the bone marrow and interfere with the production of normal blood cells.
Identifier: DOID:0070323
Synonyms: childhood acute myeloid leukaemia; paediatric acute myeloid leukaemia; pediatric acute myeloid leukemia
Parent terms: is a childhood leukemia; is a acute myeloid leukemia
